Gene group: Low confidence cytoplasmic transfer RNAs
Species: Homo sapiens
Database: HGNC gene groups
Description: These cytoplasmic tRNAs are not included in the high confidence set at the Genomic tRNA database. They may have low tRNAscan feature scores and may possibly be repeat elements or pseudogenes.
Identifier: HGNC group 1877
Parent terms: subgroup of Cytoplasmic transfer RNAs (TR)

Members (69):
TRA-AGC17-1 TRA-AGC18-1 TRA-AGC18-2 TRA-AGC19-1 TRA-AGC20-1 TRA-AGC21-1 TRA-CGC5-1 TRA-TGC8-1 TRC-GCA24-1 TRD-GTC10-1 TRD-GTC4-1 TRD-GTC5-1 TRD-GTC6-1 TRD-GTC8-1 TRD-GTC9-1 TRE-CTC3-1 TRE-CTC5-1 TRE-TTC5-1 TRE-TTC8-2 TRG-CCC4-1 TRG-CCC5-1 TRG-CCC6-1 TRG-CCC7-1 TRG-GCC6-1 TRH-GTG2-1
TRK-CTT6-1 TRK-TTT14-1 TRK-TTT8-1 TRK-TTT9-1 TRL-AAG5-1 TRL-AAG8-1 TRL-CAA5-1 TRN-ATT1-1 TRN-ATT1-2 TRN-GTT13-1 TRN-GTT15-1 TRN-GTT15-2 TRN-GTT16-1 TRN-GTT16-3 TRN-GTT17-1 TRN-GTT18-1 TRN-GTT19-2 TRN-GTT20-1 TRP-AGG3-1 TRP-GGG1-1 TRQ-CTG10-1 TRQ-CTG12-1 TRQ-CTG8-1 TRQ-CTG8-2 TRQ-CTG8-3
TRS-AGA5-1 TRS-AGA6-1 TRSUP-TTA1-1 TRT-AGT7-1 TRT-CGT6-1 TRU-TCA2-1 TRU-TCA3-1 TRUND-NNN1-1 TRUND-NNN2-1 TRUND-NNN5-1 TRV-AAC6-1 TRV-AAC7-1 TRV-CAC10-1 TRV-CAC13-1 TRV-CAC7-1 TRV-CAC8-1 TRV-CAC9-1 TRY-ATA1-1 TRY-GTA10-1
